# CTCF C2C12 mm9

Organism: Mus musculus
Source: Enrichr library ENCODE TF ChIP-seq 2015
Set type: target genes near binding peaks of a transcription factor in ChIP experiments
Resource: http://genome.ucsc.edu/ENCODE/downloads.html

Genes (2000):
1110004F10Rik, 1700003G18Rik, 1700007F19Rik, 1700016L04Rik, 1700028E10Rik, 1700028I16Rik, 1700034H15Rik, 1700037C18Rik, 1700045H11Rik, 1700051A21Rik, 1700056E22Rik, 1700069L16Rik, 1700084E18Rik, 1810062G17Rik, 2010204K13Rik, 2310001K24Rik, 2310015A10Rik, 2310034G01Rik, 2310069B03Rik, 2410004B18Rik, 2410124H12Rik, 2610005L07Rik, 2700070H01Rik, 2900005J15Rik, 3110040N11Rik,
4632415L05Rik, 4930405A21Rik, 4930426L09Rik, 4930465K10Rik, 4930473A02Rik, 4930523C07Rik, 4931440P22Rik, 4933412E12Rik, 5430405H02Rik, 6430548M08Rik, 8430429K09Rik, 9330133O14Rik, 9530082P21Rik, A230108P19Rik, A330048O09Rik, A630001G21Rik, A730008H23Rik, A930001C03Rik, AA387883, Aaas, Aars2, Abca14, Abca2, Abca3, Abcb4,
Abcc1, Abcd4, Abhd11os, Abhd14b, Abhd15, Abhd16a, Abhd17b, Abhd18, Ablim2, Ablim3, Abtb1, Acad10, Acbd3, Accs, Acer2, Ackr3, Acot11, Acot2, Acss2, Acvr2b, Adam17, Adam19, Adamts17, Adamts2, Adamts7,
Adamtsl4, Adamtsl5, Adap1, Adck2, Adck5, Adcy7, Add2, Adgra2, Adgrb2, Adgrl3, Adora2a, Adpgk, Adprhl1, Adprs, Adra1b, Adra2a, Adrm1, Adsl, Afap1l2, Afdn, Aff4, Agap1, Agfg1, Agpat2, Ahcyl1,
Ahi1, AI413582, AI480653, AI506816, Aif1l, Aip, Aire, Ak3, Akirin1, Akr1b1, Alcam, Aldh5a1, Aldh7a1, Alg5, Alkbh2, Alkbh7, Alpl, Alyref2, Amacr, Amdhd1, Amfr, Amigo2, Amigo3, Amotl2, Anapc2,
Ankib1, Ankle2, Ankrd13d, Ankrd17, Ankrd39, Ankrd44, Ankrd46, Ankrd52, Ankrd6, Ankrd9, Ano10, Anp32b, Antxr1, Anxa5, Aox3, Ap1ar, Ap1m1, Ap4e1, Ap5b1, Apbb2, Apc, Apeh, Api5, Apol7a, App,
Appl1, Appl2, Aqr, Areg, Arfgef2, Arhgap26, Arhgap39, Arhgdia, Arhgef28, Arid1b, Arl10, Arl15, Arl2, Arl8b, Armc5, Arpc3, Arv1, Arvcf, Asap3, Asb6, Ascc3, Asf1a, Asns, Asph, Ass1,
Atad2b, Atf3, Atf5, Atg16l1, Atg16l2, Atl1, Atmin, Atp2a2, Atp2b1, Atp5mc2, Atp5me, Atp5mj, Atp6v0d1, Atp6v1g2, Atp7a, Atp8b5, Atrn, Atxn1l, Atxn2l, Atxn3, Atxn7l1, Atxn7l2, AV051173, Avl9, AW495222,
AW554918, Axin1, Axin2, Azi2, B230217C12Rik, B3galnt1, B3GNT1, B4galnt1, B4galt2, B4galt4, B4galt6, Babam2, Bacc1, Bace1, Bace2, Bag2, Bag5, Bak1, Bambi, Bambi-ps1, Banf1, Basp1, Batf3, Baz2a, Bbip1,
Bbs10, BC003331, BC004004, BC005537, BC005561, BC018507, BC020402, BC030867, Bcdin3d, Bcl2, Bcl2l1, Bcl2l11, Bcl2l13, Bcl7b, Bcl7c, Bcl9, Bclaf3, Bdh2, Becn1, Bend6, Bicdl2, Bivm, Bloc1s1, Bltp2, Bmyc,
Bnc2, Bod1l, Bola2, Bola3, Brap, Brd1, Brd7, Brk1, Bscl2, Btbd6, Btc, C030006K11Rik, C1qbp, C1ql3, C1ra, C1rl, C230035I16Rik, C330018D20Rik, Ca13, Ca2, Cab39, Cables2, Cacnb2, Cad, Calb2,
Calhm5, Calm1, Calm3, Caly, Camk1d, Camk2d, Camk2g, Camk2n1, Camsap2, Capn1, Capn2, Capn5, Capn7, Capza1, Carf, Carinh, Carm1, Casd1, Cask, Catip, Catsper2, Cbl, Cbln1os, Cbx2, Ccbe1,
Ccdc117, Ccdc122, Ccdc138, Ccdc191, Ccdc6, Ccdc88a, Ccdc88c, Ccdc90b, Ccne2, Ccnjl, Ccno, Ccny, Ccpg1, Ccser1, Cct7, Cd55, Cdc25a, Cdc42ep1, Cdc42ep3, Cdc73, Cdipt, Cdk14, Cdk5r1, Cdk5rap1, Cdk5rap3,
Cdk6, Cdkl2, Cdr2l, Cds2, Cebpa, Cebpb, Celf1, Celf5, Cemip, Cemip2, Cenatac, Cenpb, Cenpi, Cenps, Cep120, Cep170b, Cerk, Cers1, Cfap276, Cfap299, Cfap43, Cfap46, Cgref1, Cgrrf1, Chd1,
Chd1l, Chd7, Chd9, Chek2, Chmp1a, Chmp1b2, Chmp6, Ciao3, Cimip5, Cisd2, Cited2, Ciz1, Clcc1, Clcn4, Cldn1, Clec2d, Clip2, Clpb, Clstn1, Clu, Clybl, Cmtm6, Cnep1r1, Cnih1, Cnn3,
Cnnm3, Cnot10, Cnot6, Cnr1, Cntnap1, Coa8, Cobll1, Cog2, Coil, Col12a1, Col27a1, Col6a2, Commd1, Comt, Comtd1, Copg1, Coro1c, Coro2b, Cox14, Cox15, Coxfa4l3, Cpe, Cpne2, Cpne3, Cpne4,
Cpsf1, Cpz, Crbn, Creb1, Crebbp, Creg2, Crip2, Crk, Crlf1, Crlf3, Crls1, Crnde, Crocc, Cry2, Cryz, Csgalnact1, Csgalnact2, Csnk2a2, Csrnp2, Ctbp1, Ctcf, Ctnnal1, Ctnnb1, Ctsa, Ctu2,
Cuedc1, Cul4a, Cul5, Cutc, Cux1, Cxxc1, Cyb561d1, Cyb5r3, Ahrr, Cyren, Cystm1, D030056L22Rik, D16Ertd472e, D330050G23Rik, D430036J16Rik, Dagla, Dapk2, Dazap1, Dazap2, Dbil5, Dbndd1, Dcaf10, Dcaf5, Dcaf6, Dclk1,
Dcp1b, Dctn1, Dcxr, Ddb1, Ddn, Ddt, Ddx18, Ddx20, Ddx24, Ddx41, Ddx46, Ddx47, Ddx55, Ddx6, Def6, Def8, Dennd10, Dennd1b, Dennd4c, Dennd6b, Denr, Depdc1b, Det1, Dexi, Dgat1,
Dgcr6, Dgkh, Dgkz, Dhcr24, Dhfr, Dhrs13, Dhrs4, Dhrs7, Dhx16, Dhx34, Dhx8, Diaph1, Dip2a, Dip2b, Dip2c, Diras2, Disp2, Dmac2l, Dnai1, Dnajb14, Dnajc11, Dnajc14, Dnajc15, Dnajc22, Dnajc27,
Dnlz, Dnm1, Dnmbp, Dnmt3a, Dnmt3b, Dock1, Dock5, Dock8, Dock9, Dolk, Donson, Dop1a, Dph3, Dph7, Dpp8, Dpy19l4, Dpysl3, Drc2, Drd1, Dstyk, Dtd1, Dtnb, Dtwd2, Dtx4, Dus3l,
Dusp12, Dusp2, Dusp22, Dusp28, Dusp3, Dusp5, Dusp7, Dut, Dvl3, Dync1li2, Dyrk3, E130018N17Rik, E230016M11Rik, E330013P04Rik, Eapp, Ears2, Ebf4, Ecd, Ect2l, Edar, Ednra, Eef1akmt2, Eef2k, Eef2kmt, Eeig2,
Efcab14, Efemp2, Egln1, Ehd1, Ehd2, Ehd3, Ehmt1, Eid2b, Eif2b4, Eif2s1, Eif3g, Eif4a2, Eif4enif1, Eif5a, Eif5b, Elac1, Elac2, Elf4, Elovl1, Elovl7, Eml3, Enc1, Endod1, Endov, Enox1,
Entpd6, Entrep1, Eogt, Ep400, Epb41l1, Epb41l4a, Epb41l4aos, Epb41l4b, Epdr1, Ephb1, Epm2a, Epn2, Eps8, Erc1, Erc2, Ercc4, Ercc6l2, Ereg, Erfe, Erlin2, Ermp1, Ero1a, Ero1b, Errfi1, Esr1,
Ess2, Esyt1, Esyt2, Ets2, Evc2, Exoc6, Exog, Exosc6, Exosc8, Ext1, Ext2, Extl3, F3, F730043M19Rik, Faap100, Fabp5, Fads1, Fads2, Faf1, Faf2, Fam117b, Fam124a, Fam133b, Fam149b, Fam162a,
Fam171a1, Fam171a2, Fam171b, Fam181b, Fam187b, Fam199x, Fam20a, Fam20c, Fam220a, Fam222a, Fam228b, Fam241b, Fam3a, Fam3c, Fam43a, Fam53b, Fam78a, Fam91a1, Fam98a, Fam98c, Farp1, Fars2, Fbln7, Fbxl5, Fbxl7,
Fbxl9, Fbxo34, Fbxo42, Fbxo47, Fbxo6, Fbxo7, Fcho2, Fdxacb1, Fgd6, Fgf18, Fgf7, Fgfr1, Fhip2a, Fhip2b, Fibin, Fitm2, Fkbp4, Fkbp5, Flii, Flnb, Flot2, Flrt3, Flt3l, Flvcr1, Fmc1,
Fmnl3, Fnbp1, Fndc10, Fntb, Foxa3, Foxd2, Foxd2os, Foxk1, Foxp4, Foxq1, Foxred2, Fpgs, Fra10ac1, Frg1, Frmd6, Frs3, Fst, Fuca1, Fuz, Fxn, Fxr2, Fyn, Fyttd1, Gaa, Gab1,
Galnt10, Galnt11, Galnt4, Gars1, Gata4, Gatb, Gbe1, Gcc1, Gclc, Gclm, Gcn1, Gdf1, Gdnf, Gdpd1, Gemin4, Get1, Gfer, Gfm1, Gfod1, Ggct, Ggt7, Gigyf1, Gins4, Gja4, Glcci1,
Gle1, Gli2, Glipr1l1, Glis3, Gltp, Glud1, Gm10069, Gm10549, Gm10584, Gm10825, Gm10941, Gm11627, Gm12359, Gm13031, Gm14379, Gm15408, Gm15706, Gm15772, Gm17801, Gm18409, Gm2011, Gm20324, Gm20753, Gm20754, Gm2109,
Gm2518, Gm3230, Gm3336, Gm4532, Gm4890, Gm5126, Gm6644, Gm9920, Gmds, Gna14, Gnai1, Gnaz, Gng10, Gnpnat1, Gorasp2, Gosr1, Got2, Gpcpd1, Gpi1, Gpr153, Gpr156, Gpr176, Gpr37l1, Gprc5b, Gramd1b,
Gramd2b, Grik2, Grk5, Grsf1, Gstm1, Gtf2h2, Guf1, Gulp1, Gxylt2, Gys1, Gzf1, H13, Hacd2, Haspin, Hbegf, Hbq1b, Hcn1, Hcn3, Hdac10, Hdac2, Hddc3, Hebp2, Hectd1, Hectd2, Hectd3,
Heg1, Herpud2, Hhex, Hhip, Hif1a, Hif1an, Hint1, Hip1r, Hipk3, Hivep2, Hjurp, Hlx, Hnrnpdl, Hnrnpk, Hnrnpl, Hnrnpu, Hnrnpul1, Homer3, Hook2, Hoxc10, Hoxd3os1, Hp1bp3, Hps1, Hs1bp3, Hs2st1,
Hs3st1, Hs6st1, Hsd17b8, Hsd3b7, Htr7, Hyou1, Iba57, Ibtk, Idh2, Idh3g, Idua, Ier3ip1, Ier5l, Ifih1, Ifit2, Ift38, Ift46, Igdcc4, Igf2bp2, Imp3, Igfbp7, Igsf11, Igsf9, Ikbkg, Ikzf1,
Il20ra, Il6, Il6st, Ildr2, Imp4, Ing5, Inka1, Ino80dos, Inpp5e, Rif1, Ints1, Ints14, Ints15, Ipo7, Ipo9, Ipp, Iqgap2, Iqsec1, Irak1, Irak2, Irf2bp1, Irf9, Irx2, Iscu, Islr2,
Isy1, Itga10, Itga4, Itga8, Itga9, Itgb3, Itpa, Itpr2, Itpr3, Jag2, Jak1, Jak2, Jmjd1c, Jrk, Kansl1l, Kat2b, Katnbl1, Kcnh1, Kcnj11, Kcnj4, Kcnk13, Kctd18, Kctd19, Kctd6, Kctd7,
Kdelr1, Kdelr2, Kdm1a, Kdm3b, Kdm7a, Khdrbs3, Kidins220, Kif1b, Kif23, Kif26a, Kifap3, Kirrel1, Klf16, Klhl11, Klhl2, Klhl24, Kras, Krtcap2, Ksr1, Kxd1, Kyat3, L2hgdh, Lacc1, Lama1, Lamc3,
Laptm4b, Lats1, Lbr, Ldlrad3, Ldlrad4, Lemd2, Leprotl1, Letmd1, Lgals3bp, Lhfpl7, Lig4, Limd2, Limk2, Lix1, Lman2l, Lmbrd1, Lmtk2, Lpar1, Lpar3, Lpgat1, Lpin2, Lrch1, Sap25, Lrfn4, Lrp10,
Lrp11, Lrp4, Lrrc36, Lrrc58, Lrrc59, Lrrc7, Lrrc8a, Lrrc8b, Lrrc8c, Lrrc8d, Lrrk1, Lrrtm3, Lrwd1, Lsm11, Lsm4, Lxn, Lypd6, Lyrm4, Lyrm9, Macrod1, Man1c1, Man2a2, Man2b2, Map2k1, Map2k3,
Map2k7, Map3k12, Map3k2, Map3k20, Map3k5, Map3k8, Map4, Map4k2, Map4k5, Map6d1, Map7, Mapk14, Mapk1ip1l, Mapk3, Mapk6, Mapk8, Mapk9, Mapkbp1, Mapt, Marchf5, Marchf8, Mark4, Marveld3, Mast1, Mast4,
Mastl, Matcap1, Matcap2, Matr3, Mbd1, Mbd4, Mbnl3, Mc1r, Mc3r, Mc5r, Mcfd2, Mctp1, Mdm2, Mdp1, Meaf6, Med14, Med15, Med23, Med4, Megf10, Mei4, Meltf, Mettl25, Mettl5, Mettl8,
Mex3d, Mgat5b, Micos13, Midn, Mien1, Mipep, Mir1199, Mir145a, Mir187, Mir3065, Mir3086, Mir338, Mir449c, Mir5122, Mir718, Mir762, Miso1, Mix23, Mmaa, Mmgt2, Mmp15, Mnd1, Mob3b, Mogs, Morc2a,
Mpc2, Mpnd, Mreg, Mrm1, Mrpl17, Mrpl23, Mrpl33, Mrpl34, Mrpl38, Mrpl39, Mrps16, Mrps18b, Mrps2, Mrps26, Mrps33, Msantd1, Msh3, Msl3, Mtcl2, Mtdh, Mtfp1, Mthfd1l, Mthfd2l, Mtmr1, Mtmr10,
Mtmr12, Mtmr6, Mtnr1a, Mtres1, Mtus2, Mtx3, Mus81, Mxra7, Mycbp2, Mycl, Mylip, Mynn, Myo10, Myo19, Myo1b, Myo1d, Myo1h, Myo5a, Myrf, Naa16, Naa20, Naa60, Nabp2, Nae1, Naga,
Nap1l4, Naprt, Narf, Natd1, Nav1, Nbea, Nbn, Ncbp2, Ncbp2as2, Ncbp3, Nceh1, Nck1, Nck2, Nckipsd, Ncoa1, Ncoa5, Ncs1, Ndfip1, Ndrg3, Ndufa6, Ndufab1, Ndufaf4, Ndufaf6, Ndufb10, Ndufb7,
Ndufc1, Ndufs2, Necab2, Necap1, Necap2, Nectin2, Nedd4l, Nek3, Nelfe, Nemp2, Neu1, Nfatc1, Nrf1, Nfkbia, Nfs1, Nhlrc1, Nifk, Nipsnap2, Nkain1, Nkain2, Nkd2, Nkiras2, Nle1, Nme1, Nme6,
Nmt2, Nnt, Nob1, Noc3l, Nol11, Nol4, Nol7, Nol9, Nomo1, Nop10, Notum, Nox4, Noxo1, Npc1, Npepl1, Npnt, Nppc, Npr3, Nqo2, Nr2c1, Nr4a1, Nr6a1, Nrarp, Nrep, Nrm,
Nrp2, Nrxn1, Nsfl1c, Nsg2, Nsmce3, Nsmce4a, Nsun6, Nt5c, Nt5m, Ntn5, Nudt17, Nudt6, Nup188, Nup210, Nup62, Nupr2, Nus1, Nxpe3, Nxph3, Oat, Ocrl, Odad4, Ogfod2, Oma1, Osbp2,
Osbpl3, Osbpl6, Osbpl7, Osbpl8, Otos, Otud1, Otud3, Oxct1, Oxnad1, Oxr1, P3h1, P4ha1, P4ha3, P4hb, Pacsin2, Pafah1b3, Pafah2, Paip2, Paip2b, Pakap, Palm, Pals2, Pank2, Pard3, Parl,
Parm1, Patj, Paxbp1, Pbx3, Pcbd2, Pcbp3, Pcdhac1, Pcdhb6, Pcdhgb8, Pcdhgc3, Pced1a, Pced1b, Pcid2, Pcnt, Pcnx1, Pcp4, Pcsk7, Pcx, Pcyox1l, Pcyt1a, Pde5a, Pdgfd, Pdia3, Pdrg1, Pds5a,
Pds5b, Pdzd9, Pear1, Peg10, Peg13, Peg3, Per1, Per2, Pex7, Pfkl, Pfn4, Pgam5, Pgghg, Pgrmc2, Phc2, Phkg1, Phlda1, Phlda3, Phldb2, Phlpp2, Phtf2, Phyh, Pidd1, Piezo1, Pigc,
Pigo, Pigw, Pih1d1, Pik3cb, Pik3ip1, Pik3r5, Pim1, Pink1, Pip4k2a, Pip4k2c, Pip5k1c, Pir, Pisd, Pisd-ps2, Pithd1, Pkig, Pknox2, Plcb1, Plcb3, Pld2, Plek2, Plekha2, Plekha5, Plekha8, Plekhg2,
Plekhh1, Plk2, Plpp5, Plpp6, Plxna1, Plxna2, Plxnd1, Pmpcb, Pnisr, Pnpla3, Pofut1, Pofut2, Poglut3, Pold1, Polg, Polm, Polr1f, Polr2c, Polr2h, Polr2j, Polr3a, Polr3e, Polr3g, Pomk, Pomp,
Popdc1, Pou2af3, Pou2f1, Ppa2, Ppara, Ppard, Pparg, Ppargc1b, Ppfia1, Ppfia3, Ppif, Ppm1f, Ppm1g, Ppme1, Ppp1ca, Ppp1r7, Ppp2cb, Ppp2r5b, Ppp3ca, Ppp3cc, Prdm1, Prdx1, Prep, Prex1, Prickle1,
Prkaa1, Prkab1, Prkag1, Prkag3, Prkce, Prkg2, Prmt3, Prpf18, Prr13, Prr14, Prrc2c, Prrg4, Prss32, Prss38, Prss41, Prss57, Prtg, Prxl2c, Psg16, Psip1, Psmc4, Psmc5, Psmc6, Psmd11, Psmd6,
Psmd8, Pstk, Ptges3l, Ptgs2os, Pthlh, Ptk2, Ptpn13, Ptpn7, Ptpn9, Ptpre, Ptprj, Ptprm, Ptpru, Ptprv, Pts, Pum1, Pus7, Pwwp3a, Pxn, Pxylp1, Pygo2, R3hcc1, R3hcc1l, R74862, Rab10os,
Rab11a, Rab12, Rab29, Rab2b, Rab32, Rab3il1, Rab3ip, Rab43, Rab5if, Rab6b, Rabac1, Rabep1, Rabggta, Rad51d, Rad54l2, Radil, Raet1a, Rai1, Rai14, Ralgapa1, Ralgapb, Ran, Ranbp2, Ranbp9, Rap1b,
Rapgef1, Rapsn, Rars1, Rasa4, Rasal1, Rasgef1b, Rb1cc1, Rbl1, Rbm17, Rbm43, Rbm45, Rbm48, Rbpjl, Rcan3, Rcbtb1, Rcc1, Rcc2, Rdh10, Rdh14, Rell1, Relt, Repin1, Retreg1, Retreg2, Rex1bd,
Rfc2, Rfc3, Rfc4, Rffl, Rflnb, Rfx7, Rgcc, Rgs9, Rhbdl3, Rhod, Rhot1, Rhou, Rhov, Rictor, Rilp, Rin3, Rint1, Ripor1, Rmdn1, Rmi1, Rnasel, Rnd3, Rnf103, Rnf115, Rnf122,
Rnf14, Rnf141, Rnf150, Rnf166, Rnf185, Rnf187, Rnf215, Rnf216, Rnft1, Rnpepl1, Ro60, Rock2, Rogdi, Romo1, Ror1, Rpe, Rpgr, Rpia, Rpl10a, Rpl11, Rpl14, Rpl22, Rpl26, Rpl27, Rpl36,
Rpl36a, Rpl38, Rpl5, Rplp0, Rpn2, Rpp14, Rps15, Rps17, Rps20, Rps3a1, Rps6, Rps6ka5, Rpusd2, Rraga, Rrp1, Rrs1, Rsad1, Rsf1, Rspo2, Rtca, Rtn4, Rubcnl, Rufy2, Rufy4, Rundc1,
Runx1t1, Runx2, Rusc2, Rwdd3, S100a1, S100a13, S100a6, S1pr1, Saal1, Sap30l, Sars2, Sat1, Sav1, Sbk2, Scaf11, Scaf8, Scap, Scaper, Scara5, Scarb2, Scmh1, Scn3a, Scn5a, Sco2, Scpep1,
Scrib, Scrn1, Scrn2, Scrt1, Scx, Sdad1, Sdc2, Sdc4, Sec24b, Sec61a1, Secisbp2, Selenom, Sema3c, Sema3f, Sema3g, Sema4b, Sema7a, Senp5, Serinc3, Serpinb9, Aig1, Sf3a3, Sf3b2, Sfxn3, Sgce,
Sgms1, Sh3bp1, Sh3bp2, Sh3bp4, Sh3bp5, Sh3gl1, Sh3glb1, Sh3glb2, Sh3pxd2a, Sh3rf1, Shb, Shcbp1, Shisa5, Shld2, Shroom1, Sik2, Sirt1, Six1, Skic2, Skic8, Skil, Slain2, Slc13a5, Slc22a23, Slc25a11,
Gda, Slc25a22, Slc25a34, Slc25a37, Slc25a38, Slc25a45, Slc26a6, Slc27a4, Slc29a3, Slc2a1, Slc30a4, Slc30a5, Slc30a9, Slc35e4, Slc36a1, Slc39a13, Slc39a8, Slc46a3, Slc48a1, Slc50a1, Slc52a3, Slc61a1, Slc75a1, Slc9a1, Slco3a1,
Slx1b, Smad3, Smad4, Smad7, Smarcc1, Smarcc2, Smchd1, Smim1, Smim12, Smim15, Smim8, Smpdl3b, Smyd2, Smyd3, Snapc5, Snapin, Sncb, Snhg15, Snhg17, Snhg26, Snhg7, Snora17, Snora44, Snord83b, Snrpd1,
Snrpe, Snx11, Snx16, Snx18, Snx24, Snx33, Snx7, Snx9, Soat1, Sorcs2, Spag1, Spart, Spata1, Spata33, Spata6l, Spats2l, Spns1, Spns2, Spock1, Spred1, Spsb4, Srd5a3, Srf, Srp9, Srxn1,
Ssbp1, Ssbp4, Ssna1, Ssr4, St3gal1, St6gal1, St7l, Stat1, Steap1, Stip1, Stk38l, Stk4, Stk40, Stmp1, Stoml1, Stoml2, Stox1, STRA13, Stt3b, Stx2, STXBP3A, Suclg2, Sufu, Sulf2, Sumo3,
Susd6, Swap70, Syn1, Syn3, Syne2, Syngr1, Synj2, Synm, Synrg, Sys1, Syt12, Syt13, Syt7, Tab1, Tab2, Tada2b, Taf10, Taf11, Taf15, Taf1c, Tafa2, Tal2, Tamm41, Tanc2, Tango6,
Tap2, Tarbp1, Tbc1d1, Tbc1d4, Tbc1d9b, Tbl1x, Tbx18, Tbx3, Tbx3os2, Tcam1, Tcf25, Tchp, Tctn3, Tead1, Tead3, Tekt5, Tesk1, Tex261, Tex48, Tfdp2, Tfeb, Tgm2, Thap12, Thbd, Them6,
Thoc1, Thra, Thumpd1, Thumpd2, Tigd2, Timcc, Timp2, Tinf2, Tiparp, Tjp2, Tle3, Tlr2, Tlr6, Tmco1, Tmed4, Tmeff2, Tmem106c, Tmem117, Tmem126a, Tmem131l, Tmem132a, Tmem134, Tmem147, Tmem14a, Tmem150a,
Tmem170, Tmem179b, Tmem191, Tmem200a, Tmem201, Tmem208, Tmem220, Tmem230, Tmem260, Tmem267, Tmem268, Tmem38a, Tmem44, Tmem65, Tmem67, Tmem82, Tmod4, Tmx4, Tnfaip3, Tnfrsf11a, Tnfrsf21, Tnrc6c, Tns3, Tob1, Tomm22,
Tomm40l, Tomm5, Tonsl, Tor1aip1, Tor2a, Tpcn1, Tpd52l1, Tph2, Tppp3, Tprg1l, Tpst2, Traf4, Traf5, Traf6, Tram1, Trappc3, Trappc5, Trex1, Trim23, Trim24, Trim41, Trim69, Trio, Trmu, Trp53i11,
Trpc4ap, Tsen54, Tsfm, Tsga10, Tspan18, Tspan2os, Tspan5, Tstd3, Ttc13, Ttc14, Ttc19, Ttc33, Ttc5, Ttc7b, Ttll13, Ttll4, Ttll6, Ttpal, Ttyh1, Tuba1b, Tubb2a, Tubgcp4, Twf1, Twist2, Twsg1,
Txnrd2, Txnrd3, Uap1, Ubald1, Ube2e3, Ube2i, Ube2o, Ube2ql1, Ube2z, Ube3d, Ubfd1, Ubl3, Ubqln4, Ubr5, Ubtd2, Ubtf, Uchl3, Uchl5, Uckl1, Ufl1, Uggt2, Uimc1, Ulk3, Unc45a, Unc5b,
Upf3a, Uqcc2, Uqcc5, Uqcrc1, Usb1, Usp2, Usp20, Usp25, Usp28, Usp42, Usp9x, Utp25, Utp6, Vamp4, Vamp5, Vav3, Vcf2, Vezt, Vkorc1, Vmn2r29, Vps16, Vps18, Vps35l, Vps36, Vps37a,
Vps37d, Vps4a, Vsig10, Vsir, Vta1, Vti1a, Wars2, Wbscr25, Wdfy2, Wdr12, Wdr18, Wdr41, Wdr70, Wdr89, Wdr91, Wdsub1, Wfs1, Wipf1, Wipf2, Wipi1, Wnt1, Wnt11, Wrap53, Wwp1, Xpo4,
Xtbd1, Xylb, Yae1d1, Ybx3, Ydjc, Yeats2, Ylpm1, Ythdc1, Ythdf2, Ywhag, Ywhah, Zbtb11, Zbtb14, Zbtb25, Zbtb33, Zbtb34, Zbtb39, Zc3h10, Zc3h12b, Zc3h14, Zc3h15, Zc3h3, Zc3h7a, Zcchc4, Zcwpw1,
Zdhhc1, Zdhhc18, Zdhhc2, Zfc3h1, Zfp113, Zfp12, Zfp2, Zfp212, Zfp219, Pex1, Zfp28, Zfp280b, Zfp282, Zfp319, Zfp341, Zfp346, Zfp397, Zfp398, Zfp41, Zfp420, Zfp553, Zfp560, Zfp568, Zfp592, Zfp593,
Zfp595, Zfp598, Zfp60, Zfp619, Zfp638, Zfp639, Zfp64, Zfp688, Zfp696, Zfp704, Zfp746, Zfp747, Zfp764, Zfp786, Zfp809, Zfp82, Zfp868, Zfp882, Zfp90, Zfr, Zfx, Znrf2, Zscan29, Zswim7, Zzz3
